Factor: SREBF2 (sterol regulatory element binding transcription factor 2)
Organism: Homo sapiens
Source: ChIP-Atlas target genes
Method: ChIP-seq peaks within 1 kb of the transcription start site, averaged over public experiments; at most 1,000 genes are listed

Genes ranked by mean peak score (1000):
NDUFS7, HMGCS1, SREBF2, SQLE, PRMT5, MSMO1, FDPS, MVD, SACM1L, POLG, HMGCR, FDFT1, STARD4, FBXO31, CYP51A1, RAB11A, ILF2, H4C8, FLVCR1, TMEM97, GSTA4, IDI1, CCDC107, ACSS2, PARP2,
HSD17B7, ZNF839, MED16, TIMM17A, MVK, RNF7, PDHB, PLEKHG2, PANK3, LUC7L2, DNAH14, SC5D, DHCR7, METTL26, SOD2, SLCO4C1, BCAR3, LTA4H, GMNC, CYB5B, MTHFR, CLCN6, TTLL5, ERG28, DPP9,
HSD17B12, TMEM259, FMC1-LUC7L2, FMC1, ACAT2, GTF2IRD2B, NTAQ1, KNL1, CFAP418, SIL1, B4GAT1, ELOVL5, ZNF574, LARP4B, KLF6, ARHGEF9, LBR, DCT, PPP6R3, LSS, HSPA6, USP42, PRRC2B, PEBP1, FADS2,
PXMP4, ATF3, SELENOI, ADGRF3, BLOC1S3, BDH1, RPS29, FASN, XKR9, LACTB2, SLC25A36, RALGAPB, CNN3, DERL3, P3H1, TRAPPC6A, STYX, HOMEZ, MPV17L2, POLR3E, CYCS, NEU1, WDR89, PIP4P1, ZNF513,
TMEM170B, ACACA, INSIG1, RBM4B, MAP3K3, GPHN, SCD, HACL2, ENSA, AGFG2, HNRNPL, TMEM218, PABPN1, RAB5B, YIF1A, HPS3, FAM76A, NPC1, RIMOC1, VASH2, KLHL26, DHCR24, TDRKH, SHF, CCNT1,
LASP1, UCP2, GUK1, PPP2R5A, CENPI, CHAMP1, GPCPD1, SMARCC2, MANF, GATAD2B, MAML1, DCBLD2, RAP2A, USP2, ZDHHC12, EDEM1, E2F1, CELSR3, POLD2, CASP2, RAB4B, RPRD1A, YJU2B, C1orf159, ACLY,
SPATA24, ADK, PC, NRDC, JUND, SLC71A1, SLC25A3, ZC3H7A, HSF1, BOP1, HIF1A, SHBG, FXR2, DNAJB1, SECISBP2, LOC101927572, ALKBH6, PIK3R4, MRPS15, TICRR, SERGEF, CBX8, PSMC4, AFG3L2, B3GAT3,
TPR, ODR4, RCCD1, LRRC23, ABCA5, ARHGAP35, DDX5, SFR1, UBE2S, PER3, GGCT, DENND4A, LRIF1, CDKN2D, ALDOA, ALOXE3, MIIP, CYTH2, SETDB2, CAB39L, NRL, ZNF669, RPS6KA5, DGLUCY, USP32,
ALDOC, TESK2, ELF1, CANX, SNRPD2, QPCTL, ZNF529, PDP2, CEP85, CCDC32, SPAG7, SKAP2, CFAP20, LEMD3, NAMPT, PIN1, RBM6, CSNK1G2, MTMR4, TECR, NCOA7, CUTA, PGD, SSBP1, PALB2,
DCTN5, TYK2, FAM86B1, CAST, RAB6A, WBP4, MAPK6, NUP214, LRCH4, FBXO24, PRADC1, CCT7, DCAF11, YOD1, PFKFB2, PPFIA3, C19orf73, G3BP1, SV2A, OS9, WIPI1, ECT2, HMCES, PPIP5K2, GIN1,
ARHGAP30, PGP, IMMT, TIA1, CHD1, ZNF286A, KDM4A, STX4, MXD1, PTDSS2, GOT1, SEPTIN11, SAP30BP, RECQL5, MIS12, DERL2, CBFA2T2, THAP5, RIT1, SENP2, PGAP2, SLC25A1, RDH11, TUT7, RSPH1,
FAR1, CPQ, MMUT, CENPQ, FOXK2, MYNN, TIMM10B, ARFIP2, PATL1, XRN1, SUCO, NANS, SUZ12, KLHL24, ACSL1, SLC35A4, APBB3, PEX16, PGRMC2, ELL2, ZC3H15, TFCP2, EIF2AK4, TMEM50B, PWWP2A,
IARS1, HABP4, EBP, UBA5, ACAD11, HYCC1, ABHD17A, TXNL1, THEM6, FAM117B, BRWD1, CCSER2, GSK3B, RETSAT, MOSPD2, FANCB, COQ8A, IFT140, CRAMP1, MLH1, EPM2AIP1, SPRING1, RNFT2, NUCLEOLIN, LRRC73,
SLC25A40, DBF4, SLC25A13, CDC25C, PDK1, STK11, FEM1C, PODNL1, DCAF15, SMAD2, PREPL, CAMKMT, NFATC2IP, HNRNPA3, HNRNPUL1, SHISA4, ACSL4, LAMTOR4, OXCT1, EIF2AK3, SNRPA, ACTMAP, EBAG9, RNMT, MIMS1,
HAPSTR1, DPP3, POMZP3, SLC20A1, STARD9, DIPK2A, PIK3R3, ATF4, TRA2B, ANKHD1-EIF4EBP3, ANKHD1, YJU2, WDPCP, MDH1, KREMEN1, TMBIM6, GLO1, MINK1, ARFGAP2, GLUL, NBPF12, MFN2, ULK4, SLC9B1, CCNG2,
RTN4, DNAJB9, SLC25A33, ANK2, SLC26A6, L2HGDH, DMAC2L, UGDH, PI4K2A, UQCC3, LBHD1, SLC38A12, NAT9, ARF4, SLC67A1, TMED7-TICAM2, TMED7, ZNF787, TSEN34, RUNDC3B, MBOAT7, SGK3, PANK1, POLR3H, TTC7A,
MCFD2, ZNF320, DLD, MAP3K21, RAB40C, LYPLA1, SLC19A2, PIK3C2A, DVL2, RNASE4, ANG, BFSP1, NAPA, PLA2G6, CKS2, KRABD5, DHRS12, DNAJC1, CNNM3, DSTN, UMAD1, MTHFD2, ASL, EEF2KMT, MGST1,
LDLR, SERPINI1, PDCD10, ZNF143, OGG1, NUDT2, KIF24, ADIPOR2, TADA2B, CFAP184, COMMD5, OSBP, NME7, BLZF1, PDIA6, SLC41A1, CCDC30, PPAN-P2RY11, PPAN, TEF, VARS1, TTF2, PPIA, ZNF672, TIPARP,
PICALM, HLA-DMA, SF3B2, SREBF1, KLHL7, CEP83, TLE1, HMBOX1, HMGN4, ARL17B, ARL17A, RALBP1, TXNDC16, GPR137C, SLC16A13, SEC16A, GATAD2A, LENG1, ORAI3, BTG1, ENDOD1, NUDT16, C9orf163, SSR3, PRRC2A,
FRMD8, EIF3J, UBQLN1, TSPYL2, GLRX5, KCNMA1, DTD1, KPNB1, MTMR12, C1orf174, YPEL5, ETV1, GOLGB1, ZBTB21, KIF1B, TM4SF19, ALDH4A1, BORCS6, SELENOS, ME1, NEMP1, NARF, WBP1L, VPS37C, CLTA,
CFAP410, TMEM60, PHTF2, MPC2, JAKMIP2, DCAF6, HYOU1, GNE, SIGMAR1, PPIP5K1, APEH, ZNF165, XRRA1, SPCS2, DBP, APTX, HES6, MTRFR, FBXL17, TSNAX, ZBTB37, HINT2, NSDHL, CLTC, CETN2,
CAT, NQO1, ZFAND2A, CDC27, MON1B, DDX39A, PYCR2, SCLT1, C4orf33, MARCHF3, C1GALT1C1, ZNF430, PGAM5, CRY2, RBMXL1, KYAT3, GTPBP6, TRIM11, ZNF708, PHKG2, PKD1, ARRDC4, TRIQK, VPS35, HDAC6,
ZNF789, TMEM53, ARMH1, GLIS2, LRRC58, FDXR, RCOR1, ANO10, ERICH1, DLAT, MLF2, TOM1L2, DRC3, PMF1-BGLAP, PMF1, CDK5RAP3, USP4, CEP20, PIP5K1A, CHFR, AURKB, M6PR, KLRG1, PIP4K2B, ZBTB18,
ZBTB11, TRIB3, POLR1E, ZCCHC14, SNX11, TIGD6, HMGXB3, MORN4, UBR5, ZFYVE16, ARHGAP5, SEH1L, OGFR, IQCH, AAGAB, FBXL12, HSD17B10, BRD2, PACRGL, SELENOK, THNSL1, RRM2B, PHF1, GMPPB, PABIR1,
TRIM24, RRAGC, H2BC26, H2AC25, TEX9, RFX7, BICDL1, NAP1L4, CAVIN3, RABL3, GTF2E1, RIC8A, BET1L, ESYT2, ZGRF1, LARP7, TEDC1, RNF103-CHMP3, RMND5A, HSPA13, PPP3R1, MRPL55, SETX, PLAAT3, TMEM231,
TM7SF2, DYNLT3, PPP1R18, ZNF675, MTRNR2L2, EMD, CCDC15, ST20-MTHFS, MAN1C1, EFCAB13, HNRNPM, CNOT1, PPM1J, GCLM, GCAT, ERO1A, STXBP1, SS18L2, RIF1, KCNAB2, UBE4B, ASF1B, LOC100287896, LIPT2, SPTAN1,
HSD17B8, CCNDBP1, KDM4B, LPCAT3, CENPN, INTS3, HMGB1, ZSWIM7, TTC19, UTP11, MTCH1, GIPC1, PTPN13, CACFD1, EPS15, SLC25A44, PPEF1, DAZAP2, AFF4, UAP1, KCNE1, YIF1B, PDHA1, WDR59, CHAC1,
PPP5D1P, CALM3, STPG1, NIPAL3, CALD1, SLC25A38, DNAH6, GBA1, YBX1, ESCO1, VCP, PTPN1, PKNOX1, RUMY4, FCF1, AREL1, CABYR, TTC13, ACTR5, ZBTB40, CELF6, P4HB, SPART, CEP70, GRN,
CIRBP, PLPBP, SOWAHC, SEPTIN10, TCTN3, DAPK1, ZNF665, PIGA, RBX1, MCM10, ATP6AP1, PRXL2A, NIPSNAP1, DYNLL2, F11R, LOC102724770, DGCR6, DYNLT4, OSGIN2, DICER1, ACO1, KDM6A, TMEM256, USP37, CNOT9,
WBP2, GALNT11, ZFYVE1, MTRNR2L8, RUMY3, ABCB10, LGALSL, MAFF, GTPBP1, WDR62, THAP8, GABARAPL2, DYRK1A, USPL1, SERF2, CEP131, SPATC1L, INSIG2, SH2B1, HADH, RUSC2, TMEM116, ERP29, EXD1, CHP1,
TTC23, PPP1R3F, LRRC28, RADX, NFKB2, CTDP1, MEPCE, RAB1A, ZBTB20, REEP4, SRGAP2C, FBXO11, MALSU1, RAB36, OSBPL11, MSL2, HEXIM1, ISG20, HSPB6, NUP58, IMP3, ARHGAP19, SMIM10L2B, PIKFYVE, TRAF7,
RNF44, RPA2, SERPINB8, DOK3, IL21R, KIFC1, RAB28, STAT3, SRGAP2B, NPC2, ISCA2, NLK, SCAI, BCLAF1, UBE2T, DBT, TMEM209, CDHR1, TBCCD1, USP36, INTS9, ARHGAP33, ST6GAL1, RUMY2, MBOAT2,
TXNDC11, SLC31A1, GADD45A, FKBP15, SPAG4, TEC, UBN1, GLYR1, KDM4C, EIF4B, TLCD1, KHDRBS2, PLEKHH3, ABRACL, PANK2, ETNK1, ADCK1, ATG2A, CHMP4A, TBC1D10B, MYL11, WDHD1, SOCS4, ESD, C2orf42,
SPHK2, NIFK, NR4A1, RAB8A, CTH, DNAJB11, TCF24, BAHCC1, TEAD2, DKKL1, POLR2G, EEPD1, ARHGAP21, SNRPD3, GUCD1, MDC1, AZIN1, NT5DC3, RPLP0, SAE1, SMARCA2, MCM3, ECH1, ATP9B, MPND,
PAIP2, LMLN, DRC9, CFAP36, ZFYVE21, XRCC3, MAP4, PGBD2, HAGH, FAHD1, USP11, KCTD11, ENTREP3, ACTL6A, USP20, C9orf78, SLC27A4, CAPN5, CCNYL1, C9orf72, MINDY2, XRCC6, SEC22C, DESI1, NFX1,
SH2B3, NBPF11, C1GALT1, DHRS3, SLC4A7, AP3M2, PEF1, NUP42, HMMR, PDK3, FAM228B, ZNF653, MAP3K13, MORF4L2, HS3ST2, CAPG, ARL2BP, ALDH1B1, ACSL3, SRPRA, TMEM198, CHPF, SLC27A1, PRDM10, KLF7,
NHP2, FMR1, BUD13, SRF, SRRM1, TBCC, BICRAL, ZNF687, ZNG1B, MAN2A1, PPAT, PAICS, SLC2A6, FAM221A, APOC1, TUBA1A, RAB26, PROSER3, RHEBL1, TPST1, USP1, RBBP6, EHD1, DNAJB5, CCDC6,
CHCHD2, GAN, UTP23, HDAC4, COMMD7, FADS1, ASAP3, RNGTT, SYNGR4, CEP170, SERP1, EIF2A, RAB33A, MEX3B, BTBD19, TSC1, GFI1B, RIC1, ZNF43, CDK4, ZNF33A, DBI, C2orf76, SLX1B, SLX1A,
SLC9A8, BOLA2, ZNF775, TECPR1, DIABLO, CTNNBIP1, SLC30A3, PTS, TRIM5, SEMA4D, SIRAL2, CLIC4, ZCWPW1, TCF25, SNRNP25, POLR3K, REEP6, PCSK4, SF3B6, FNIP2, PCYOX1L, NXT1, TOB1, IFRD1, RORC,
MZT1, BORA, PAK4, MCCC2, ARRDC3, RUMY1, UBE2F, OGDH, LRRC20, MPC1, HSD17B4, PDP1, CCDC186, L3MBTL2, SUV39H1, RSU1, ANXA7, FNIP1, BSDC1, SMIM29, USP51, RPL5, PHLDB1, ZNF768, SWI5
